microRNA set: regulation of thyroid hormone mediated signaling pathway (GO:0002155)
Species: Homo sapiens
Database: miEAA, GO Annotations mature

microRNAs (1):
hsa-miR-208a-3p
